# Pgap1

Organism: Mus musculus
Source: miEAA, NPInter mature

microRNAs (6):
mmu-miR-1193-3p, mmu-miR-128-3p, mmu-miR-27a-3p, mmu-miR-27b-3p, mmu-miR-370-3p, mmu-miR-6539
